Synaptic term: voltage-gated ion channel activity involved in regulation of postsynaptic membrane potential
Species: Homo sapiens
Database: SynGO expert annotations, shown on human orthologs
Identifier: GO:1905030
Parent terms: under regulation of postsynaptic membrane potential

Genes annotated directly (5):
- KCNA1 (potassium voltage-gated channel subfamily A member 1): (Non-neuronal tissue, Over-expression, Whole-cell patch clamp) PMID 8126562
- KCNA2 (potassium voltage-gated channel subfamily A member 2): (Intact tissue, none of the above, Whole-cell patch clamp) PMID 12777451
- KCNC4 (potassium voltage-gated channel subfamily C member 4): (Non-neuronal tissue, Over-expression, Whole-cell patch clamp) PMID 12592408
- KCND2 (potassium voltage-gated channel subfamily D member 2): (Intact tissue, Cultured neurons, Over-expression, Whole-cell patch clamp) PMID 17582333
- KCNK1 (potassium two pore domain channel subfamily K member 1): (Intact tissue, RNAi / shRNA, Whole-cell patch clamp) PMID 25406588
